Organism: Bos taurus
Source: Gene Ontology annotations
Aspect: biological process
Evidence codes: IEA electronic annotation

Genes annotated directly: involved in, IEA (7):
GCG GCGR GLP1R GLP2R GNAS PRKACA PRKAR1A

GO term: cellular response to glucagon stimulus
Any process that results in a change in state or activity of a cell (in terms of movement, secretion, enzyme production, gene expression, etc.) as a result of a glucagon stimulus.
Identifier: GO:0071377
Parent terms: is a response to glucagon; is a cellular response to peptide hormone stimulus
